Organism: Homo sapiens
Source: Harmonizome dataset CTD Gene-Disease Associations
Set type: disease
Association: gene-disease associations by manual literature curation
Measurement: association by literature curation

Genes (627):
EPO, PCSK5, FOS, CCND1, JUN, TP53, CALM1, GSTO1, NFKB1, CX3CL1, RB1, IGFBP1, CTSB, GSTP1, IGF1R, EGR1, ICAM1, ESR1, HSP90AA1, CAT, DDIT3, IL6, FDFT1, S100A8, STXBP1,
VEGFA, COL1A1, CCND3, SOD2, AFP, MYC, GPX3, HSPA1A, SNCA, EEF1A1, RPA2, NR3C2, FAS, CYP2E1, BAX, HMGCS1, IFNG, GSTA2, GCLM, EPHX1, ANXA3, FN1, HMGB2, KLF4, CCL2,
NQO1, MSMO1, AR, IGFBP3, GRIA2, LDLR, CASP3, RELA, CTSL, CXCL2, GSTT1, ACIN1, PDGFA, CD47, NR2F2, LYN, NR3C1, GLUL, XDH, CLU, BCL2L1, VCAM1, PPP3CA, RPSA, TNF,
ODC1, GSTM1, NOS2, CDK4, IGF2, CDH1, NCALD, HSPB1, PPP1R2, SDC4, CXCL10, STAT3, GNAO1, MAOA, CYP1A1, CDKN1A, PFN1, TUBA1A, ITGA1, E2F1, TXNRD1, ALB, GSTT2, LCN2, SOCS2,
IGF1, ATF4, MARCKS, SCARB1, FABP4, UGT1A1, MMP3, CYP2C9, COL1A2, PHB1, DSP, ABCC1, FBXL3, POU2F1, IGFBP2, NEFH, GSR, GSK3B, MT1A, SLC10A1, NRP1, SPP1, CALM3, GSS, PRKCA,
GSTM2, CALCA, FMO1, IDI1, HMGB1, ZBTB16, SMC2, MAPK3, GADD45A, PDIA3, CDKN1B, ELF3, CCN2, NR2F1, CD36, SQLE, MAPK1, PRDX2, HSPA5, ABCC3, MAL, VIM, LIN7B, CSNK2A1, PSMC5,
TFRC, CALR, CEBPB, AKT1, BNIP3, ABCB1, LDHA, ITGA2, PRKCE, CHRNA4, S100A14, PRKCB, ALDH1A1, ITGB1, PCNA, DUSP1, GPX2, NR5A2, GCLC, EPHX2, THBS1, ANXA2, SERPINE1, APEX1, CEACAM1,
GSTA1, BCL2L11, ACSL1, WNT5A, ALCAM, EGR3, CFLAR, CCNE1, NAA15, EDN1, ADCY2, MTHFD2, ACTA1, BCL2, NRIP1, PER1, PPARG, CYP2B6, GBP2, MLLT3, SATB1, EIF5, NFKBIA, CCNF, F10,
GLRX, PTGS2, TKT, TCF4, NUPR1, SGK1, MMP13, PDIA4, IL1B, SULT1E1, NPAS2, GSTM3, ACTB, AKT2, ID2, DDX6, GPT, SLC22A7, CAV1, AHR, FOSL2, AMY2B, EZR, PGR, GATA3,
ADCY6, CTSD, AKR1C3, SAT1, MAPK8, CTPS1, NEXN, RBM26, HMOX1, UCHL1, PSAT1, CYP1B1, CYP19A1, CYP51A1, CTNNB1, FABP3, KRT19, FABP5, KCND2, TFDP2, GNA12, CYP7B1, TNC, TGFB3, HSF1,
SYN1, PTPRO, APRT, NPTXR, S100A4, FADS2, OLFM1, PPP2R2B, INMT, ENPP2, SMAD2, AKR7A3, SOD1, ORM1, G0S2, CDC6, ALDOA, GDF10, SERPINA6, ST13, GARS1, IL10, UGT1A8, ITPR1, B2M,
MEF2A, FSHB, SPRR1A, DHCR7, SLC2A1, NR1I2, UGT2B17, HPGD, MKNK2, AURKA, HSPA8, SLC22A1, CCNB1, EIF1, JUNB, GAPDH, INHBA, CYB5A, STAT5B, TSC22D1, LIPA, SULT1A1, PLAT, H2AX, HSD3B1,
MMP14, PRLR, BAD, YWHAQ, TK1, SLC16A1, ALAS1, H19, CYP3A4, FKBP5, GJA1, NME2, ATP1B3, MRC1, SLC23A2, PGRMC1, PDPK1, WFDC2, SPON1, FGF2, LOXL1, PAK1, PTN, CYP2C8, CBLN1,
IRF9, HRAS, PRKACA, EGR2, GADD45G, CXCL8, TUBB2B, CAMK4, S100A9, ESR2, G6PC1, CREBBP, GNPAT, DYNLL1, CSRP2, RPS6KA1, LGALS3, BACH1, RPS19, POLD1, TNFAIP2, PDGFRB, MDM2, IL1A, CA3,
TCF19, TGFBR2, HSD11B1, AFMID, PSMC4, ATP2A2, PSMA1, FASN, TNFSF10, NINJ1, FBLN1, PSMB3, LRRN1, FBXO11, CA2, ACTG2, WARS1, TNFRSF11B, TGFB1, RPS6KA3, HNF1A, PSMA4, PSMA2, PTK2, ARNT,
CAMK2B, GNAI2, PSMB4, PLTP, PRPF18, CYBB, CYP17A1, TGFA, GNAI1, CHUK, CKS1B, DUSP6, GSTZ1, CCNG1, LDB2, CCL3, PPP2R2C, FMN2, SLC7A11, PRL, IFNGR1, ALAS2, CXCL14, TFPI, NUCLEOLIN,
ANGPTL4, IRS1, NR1I3, RRM2, KRT8, GPSM1, ERP27, PPP1R12A, ANXA1, COL6A3, NOS3, EGFR, RPL6, BCAT1, PLOD2, CDK2, MMP2, IL4, COX4I1, EYA2, CSF1R, COL3A1, HOXA10, DNAJC15, ZNF207,
AP1B1, GPR88, EDNRB, INSIG1, ADIPOR2, MAPK14, TGFB2, DBP, SPC25, ME1, ATP2B1, RYR3, EIF4EBP1, EPHA3, PTBP2, SOCS3, DUT, F7, CNR1, VCL, WNT4, ADCY8, EBPL, BDNF, MTF2,
ULK2, SYP, PDAP1, IKBKB, CYP4B1, CKM, PCK1, TGIF1, HELLS, CXCR4, F3, PLA2G7, ENO1, MCM7, ACSL3, EFNB3, LYSMD2, GNG12, PLCD4, NFKBIZ, CYP4A11, SPTBN1, HGF, SFPQ, MAPT,
LEPR, CHEK1, GATA4, FKBP4, ACAT2, AP2B1, SFN, EPHA7, CFD, MAP1A, CD74, ERRFI1, C3, MYB, UBC, RRM1, ARF3, HDC, SLC1A3, TF, EIF1AX, RPS9, GOLM1, TNK2, JADE1,
CD44, ALDH7A1, EFNA1, DDIT4, UGCG, GAL, LEP, AMPH, SIVA1, ASS1, PRKCZ, FOSL1, SQSTM1, ARC, RAN, BNIP3L, SLC1A1, AIFM1, RPL12, SLC27A3, TIMP1, MMP7, ADAMTS1, SNTG2, HOMER2,
EIF4E, ADRB3, UGDH, TAT, CP, BIRC5, CBS, TSPAN4, CD55, GJB2, ACVR1, LMO4, SERPINC1, DUSP5, GAS6, GFAP, CYP1A2, ATP6V0C, F2, CASP9, DNAJC9, FAM20C, PLCG2, CD200, CAPZB,
RBM5, LDHB, MYLK, SIGMAR1, DLG4, NR4A1, GRIK2, WIF1, RBM24, UBTF, IDH1, RBP1, PER2, NCF2, CAMK2A, PMP22, BUB1, CDC42, ECH1, MT2A, NPTX2, CD163, RBM12, PIM3, TMED5,
KDR, EPHA4, PTP4A1, BAG3, TBX21, HSPA4, JAK1, DCN, DPP4, GAP43, SLC7A5, FILIP1L, COL5A3, ATP5F1B, DNAJA1, PIM1, BUB1B, TPI1, NFE2L2, PLPP2, TNFAIP6, SRC, GPX7, VLDLR, SLC11A2,
MAPKAPK3, CDC14B, SNRK, LAMA4, UNG, CYP26A1, ADAMTS9, CXCL5, SLC20A2, OSBPL1A, CXXC5, ATP1A1, CDC25B, GHR, ACLY, NGF, KLF9, MKI67, FAM107A, MMP11, LGR4, TNNI2, SARS1, CALCRL, NUCKS1,
UCK2, SERPINB1

Gene list: Heart Septal Defects, Ventricular
Link: http://ctdbase.org/detail.go?type=disease&acc=MESH:D006345
